negative regulation of nitric-oxide synthase biosynthetic process (GO:0051771)
Mus musculus, miEAA, GO Annotations mature

microRNAs (1):
mmu-miR-487b-3p
